Organism: Homo sapiens
Source: ChEA3 tissue library, urinary
Content: genes co-expressed with the factor in samples of this tissue

Co-expressed genes (300):
ZNF551, RBM12B, PURB, RNF169, PPARGC1B, ACVR2B, SOCS7, POMK, FBXW2, ZNF850, UBN2, TAF1D, FOXK1, ZNF8, CACUL1, ZNF507, ZNF724, RBAK, SENP5, MTX3, DCP2, TTPAL, ZFP82, ZNF714, POM121L14P,
CPSF2, TUBGCP4, PCDHGB8P, ZNF234, ZSCAN25, FLVCR1, BTBD7, AVL9, AQR, ZNF543, DIDO1, CICP5, ZNF329, ZNF549, ZNF587, RLIM, ZZZ3, ZNF614, KLHL11, SUV39H2, ZFP30, SOCS4, LCOR, NUDT19, ZNF268,
MSS51, SMYD4, LA16C-431H6.6, ZNF587B, VHL, OTUD3, ZNF451, ZKSCAN5, NEU3, LMTK2, S100PBP, HINT3, LSM11, USP46, ZNF623, ZNF264, SMAD5, GAN, MGA, SAMD8, NOM1, MAPKAPK5, LATS1, BMPR1A, ZFP14,
NUFIP2, SP1, RP11-473P24.2, ZNF283, NKPD1, ZBTB37, POU2F1, ZKSCAN1, PANK3, ZFX, RP11-114M5.1, CCNT1, ZBTB3, ZNF619, ZBTB39, KMT2D, ZNF207, RP3-472M2.2, GOLGA3, CEP97, DDI2, ARIH1, ZNF678, ADNP2, HRK,
ZBED4, SETP14, VIRMA, ZNF606, CTDSPL2, CTD-2547L16.3, ZNF749, TOR1AIP2, RP11-849F2.7, ZNF28, ZNF121, RBM12, AP4E1, ZNF260, ZNF169, ZNF568, RP11-428G5.7, FEM1B, SLC35E1, ZNF786, ZNF99, DGKZP1, SANBR, ZNF107, ZNF398,
LINC02210, KANSL1, ZNF20, ANGEL2, CTD-2192J16.20, ZNF765, PPP1R15B, ZNF681, ICE2, ALG10B, ZNF100, CTB-88F18.2, FUT1, SCAI, DCAF16, PHLPP2, SLC60A2, NHLRC2, FZD3, IRGQ, DSTYK, ZBTB12BP, POM121L7P, GK5, USP49,
PDCD6IPP2, NSD1, MCM9, ZNF397, RP11-192M23.1, SYDE2, ZNF17, RDH13, ARHGEF4, SUDS3, PRR14L, ADNP, ZNF708, ZNF776, CENPL, KCNJ14, TMEM105, CYP51A1P2, TMEM170A, ZNF235, ZNF273, AGO2, CYP3A43, RP11-296E7.1, PTCD2,
KICS2, RBM28, INTS6, BRI3BP, SLC35E2A, FMR1, PROSER3, SRP72P2, ZNF321P, ZNF320, SMG1, ZNF561, OTUD7B, RP11-2I17.1, CRLF3, DGCR8, ZNF734P, ZNF525, MTPAP, SUZ12P1, RPS2P4, RP11-144L1.8, ADAM29, ZNF814, NAA25,
FBXO41, NRDE2, IBA57, BORCS5, ZNF790, CBX5, ZNF530, CACNA1A, ZNF829, CHST5, JMY, NUP50, USP37, CXorf38, ABI2, KBTBD6, HUS1, PLEKHH1, ZNF417, GTF3C4, ZNF726, ZNF431, GDAP2, SIX4, SENP2,
USP6NL, ZNF716, RP11-69M1.3, NAPB, ZNF483, DCAF10, HECA, AC074019.2, SNIP1, RGS17, RPS11P5, DMBX1, EP400P1, ZNF566, ZBED6, BCL2L14, PBRM1, MTCO1P55, GAPDHP61, CTB-78O21.1, ZNF605, CDK12, PRDX3P1, ATG14, ZNF195,
ZNF318, ZNF548, NRBF2P5, SFT2D2, ERI2, CNOT6, FBXL18, TTYH1, BEND3, RTL10, PDE12, KRT18P38, ZBTB43, HAUS3, ZNF557, POLR1A, ZNF772, VMAC, MDS2, HERC4, ABC7-42404400C24.1, RPL3P8, UMPS, CCSAP, GOSR1,
ZFP64, CTD-2192J16.17, SLC67A2, MRPS30, GPATCH2L, PSMD10P1, GS1-124K5.2, TVP23C, AL049794.1, LRIG2, TCEANC2, LIG3, DDX52, ARL17B, LPGAT1, POLR2J3, WEE1, HPS4, PROX2, SLC30A10, SF3B3, MAP3K9, TYW5, GDF5-AS1, NOP56

Transcription factor: ZSCAN29 (zinc finger and SCAN domain containing 29)
